Elf3 (E74-like factor 3)
Mus musculus, TFLink, small- and large-scale evidence

Targets (6):
Acvr1 Angpt1 Tgfb1 Tgfbr2 Tlr11 Tlr12
